Organism: Homo sapiens
Source: Alliance of Genome Resources disease annotations
Evidence codes: IAGP association of genotype and phenotype

Associated genes (1):
- TGFB3 (transforming growth factor beta 3): implicated, IAGP

Disease: Loeys-Dietz syndrome 5
A Loeys-Dietz syndrome that has material basis in heterozygous mutation in the TGFB3 gene on chromosome 14q24.
Identifier: DOID:0070236
Synonyms: LDS5; Reinhoff syndrome; Rienhoff syndrome; RNHF
Parent terms: is a Loeys-Dietz syndrome
